Organism: Homo sapiens
Source: miEAA, miRTarBase mature

microRNAs (118):
hsa-miR-181b-5p, hsa-miR-95-5p, hsa-miR-497-5p, hsa-miR-3115, hsa-miR-199b-5p, hsa-miR-505-5p, hsa-miR-410-3p, hsa-miR-1227-3p, hsa-miR-548ar-3p, hsa-miR-199a-5p, hsa-miR-4524a-5p, hsa-miR-124-3p, hsa-miR-548p, hsa-miR-4524b-5p, hsa-miR-543, hsa-miR-653-3p, hsa-miR-130b-5p, hsa-miR-629-3p, hsa-miR-503-5p, hsa-miR-4282, hsa-miR-15b-5p, hsa-miR-301b-5p, hsa-miR-4999-3p, hsa-miR-596, hsa-miR-5571-5p,
hsa-miR-7159-5p, hsa-miR-4659b-3p, hsa-miR-4325, hsa-miR-181a-5p, hsa-miR-548a-3p, hsa-miR-192-5p, hsa-miR-5011-5p, hsa-miR-3163, hsa-miR-21-5p, hsa-miR-4440, hsa-miR-1224-5p, hsa-miR-146a-3p, hsa-miR-129-5p, hsa-miR-32-5p, hsa-miR-337-3p, hsa-miR-195-5p, hsa-miR-624-3p, hsa-miR-548e-3p, hsa-miR-548f-3p, hsa-miR-7703, hsa-miR-5187-3p, hsa-miR-421, hsa-miR-4512, hsa-miR-4262, hsa-miR-1257,
hsa-miR-181d-5p, hsa-miR-548at-5p, hsa-miR-1185-5p, hsa-miR-4427, hsa-let-7c-3p, hsa-miR-651-5p, hsa-miR-548n, hsa-miR-16-5p, hsa-miR-4272, hsa-miR-6513-3p, hsa-miR-181c-5p, hsa-miR-4689, hsa-miR-1277-5p, hsa-miR-1297, hsa-miR-5582-3p, hsa-miR-545-3p, hsa-miR-7844-5p, hsa-miR-1468-3p, hsa-miR-455-5p, hsa-miR-6858-5p, hsa-miR-646, hsa-miR-19a-3p, hsa-miR-505-3p, hsa-miR-6875-3p, hsa-miR-215-5p,
hsa-miR-216b-3p, hsa-miR-3191-5p, hsa-miR-342-3p, hsa-miR-26a-5p, hsa-miR-641, hsa-miR-8067, hsa-miR-433-5p, hsa-miR-4659a-3p, hsa-miR-3617-5p, hsa-miR-92a-3p, hsa-miR-4465, hsa-miR-4496, hsa-miR-6504-3p, hsa-miR-4797-5p, hsa-miR-4653-5p, hsa-miR-424-5p, hsa-miR-15a-5p, hsa-miR-6838-5p, hsa-miR-1304-5p, hsa-miR-92b-3p, hsa-miR-301a-5p, hsa-miR-548l, hsa-miR-26b-5p, hsa-miR-3679-5p, hsa-miR-190a-3p,
hsa-miR-5585-5p, hsa-miR-548az-3p, hsa-miR-6508-5p, hsa-miR-25-3p, hsa-miR-363-3p, hsa-miR-19b-3p, hsa-miR-4680-3p, hsa-miR-202-5p, hsa-miR-3915, hsa-miR-3921, hsa-miR-4304, hsa-miR-99a-5p, hsa-miR-6776-3p, hsa-miR-367-3p, hsa-miR-8066, hsa-miR-5680, hsa-miR-106a-3p, hsa-miR-3605-5p

microRNA set: DDX3X
